TSSK3 human kinase ARCHS4 coexpression
Homo sapiens, Enrichr library ARCHS4 Kinases Coexp

Set type: genes whose expression correlates most with the named gene across public RNA-seq samples
Resource: http://amp.pharm.mssm.edu/archs4

Genes (299):
OR11K1P TSSK2 HSFY2 CTD-2008P7.6 C20orf173 RNF133 TBC1D3 CCDC63 ZNF513 TRIM17 CCDC136 GOLGA6L3P LMNTD2 TRMT5 SOX30 CTB-134H23.2 PCSK4 HSFY1 ZFC3H1 SPATA31A5 FAM209A AC004987.9 RP11-249L12.1 SPANXN5 IQCF4P
RP13-254B10.1 LRRC74A SPATA31C1 GOLGA6L5P PLCZ1 TBC1D26 SPEM2 GARIN1B LRRC37A11P TBC1D3B GOLGA8F PROCA1 NPIPB4 ATXN3L GARIN5B RNF151 SEPTIN4 TNP1 NT5DC4 AL121578.7 UBE2U OR7E156P ZMYND15 TBC1D3G C20orf141
C16orf78 ODF1 SPACA4 RNASE11 GTF2IP12 FAM238B AKAP4 SPATC1 FAM229A GOLGA8T MS4A14 OR11H7 TSSK1B RNASEH1P2 ZSWIM9 C10orf62 ST6GALNAC2 C21orf140 TPD52L3 CCDC54 GOLGA8G CCDC185 UBQLNL TSKS PGK2
PRM2 EVX2 DNAJB7 CALR3 GARIN1A CRISP2 TBC1D29P H1-7 TBATA SRRM5 SPANXN1 RP11-798K23.3 RP11-266L9.3 ETNK2 CCDC9 DCAF1 CTC-441N14.4 DUSP21 CDK11A LELP1 SPATA31C2 ZDHHC19 AKAP1 CCDC188 RP11-613H2.1
CIMAP1D TBC1D3F SPATA31D3 PRR30 RP4-816N1.8 SPATA32 RP5-860F19.8 GOLGA6L2 GIGYF2 ACSBG2 GOLGA6L6 GOLGA8O HSPA1L SPZ1 TSPAN16 TRIM42 GOLGA8K ANTXRL RP11-404K5.2 TMCO5B SPANXN4 SLFNL1 FNDC8 TBC1D3P1 GTSF1L
ANKRD53 RP11-483E23.2 SPEM1 CTA-246H3.8 RP11-91K8.4 NPIPB6 TCP11 SMKR1 RP11-823P9.3 RP11-848G14.5 FUNDC2P2 RP11-727F15.14 TEX56P RP11-100G15.12 RP11-527L4.9 PRNT GOLGA6B EVX1 CTC-479C5.6 RP11-114H24.2 SOFU1 C16orf82 FAM153B GOLGA6L17P C22orf46P
TBC1D3P2 AKNAD1 PRM3 ANKRD30BP3 AXDND1 GOLGA6A SPATA31F2P PRSS37 AC130709.1 CPAP ACTL7B TMEM191A CYLC1 EIF4BP8 DNAJB8 FSCB PRM1 GARIN2 TXNDC2 FAM209B TBC1D28 RP11-360D2.1 CXorf51B ADAM6 RP11-104H15.12
UBQLN3 TMEM31 GOLGA2P9 MS4A6E RP11-274B21.2 ELOA2 HMGB4 SPATA31D4 C10orf120 U51561.1 GARIN4 MARCHF10 CABS1 CST13P TP53TG5 HLA-F RP11-244K5.6 TEX38 RP11-632K20.6 C3orf22 GTF2IP20 CH507-42P11.2 LRRC37A6P PRSS58 LRTM3
HSFY1P1 RP11-578F21.4 STPG3 DBIL5P TPPP2 RP11-486O13.5 ACKR5 OR7E101P RNF148 FAM186A GARIN6 C2orf78 SMCP HOMER2P1 RP11-147L13.7 RGPD3 ACTL7A TMCO2 TEX55 TMEM191C SUMO1P1 EQTN SPPL2C KIF2B VN1R32P
CTAGE1 SPATA31D5P RP11-526D8.7 MROH5 RP11-403F21.4 CAPZA3 RP11-1379J22.7 C11orf42 CFAP144P1 SPATA31A1 UBL4B RP11-1023L17.2 GOLGA2P6 TSSK6 RP11-974F13.5 RP11-384K6.6 FAM153A RP11-402G3.5 CYP11B1 SPATA12 BOD1L2 RP11-294C11.11 RP11-98J23.1 GOLGA6C TEKT5
OR5E1P DRICH1 CLK2P1 TEX44 LOXHD1 SLC6A10P FBXO39 SPATA3 AP2A1 SPATA31F1 GOLGA6L7 GOLGA6L22 TMEM191B SPATA31D1 ACTRT2 AC005077.14 NSUN4 RP11-160C18.2 TTLL8 RP11-24M17.5 SPAM1 AGAP13P GOLGA6D ERICH2 TNP2
OR7E104P RGS22 SPATA31A3 BPIFA3 RAD21L1 SPDYE10 CBY2 DNAJC4 FAM187B SPATA31E1 GOLGA6L10 SPANXN2 PPP1R2C GTF2IP13 CCDC187 RP11-566K19.5 H1-9P TMCO5A HOMER2P2 ODF2 OR2H1 CCDC196 SPANXD RP11-457D20.2
